Organism: Homo sapiens
Source: Orphanet rare diseases and associated genes

Associated genes (2):
- FLG (filaggrin): modifying germline mutation, PMID:29054605
- STS (steroid sulfatase): disease-causing germline mutation(s), PMID:10583107 PMID:10692123

Disease: Recessive X-linked ichthyosis
A rare genetic skin disease belonging to the Mendelian Disorders of Cornification (MeDOC) and characterized by generalized hyperkeratosis and scaling of the skin. The condition is rather mild.
Identifier: ORPHA:461
Parent terms: is a Inherited non-syndromic ichthyosis; is a Syndromic corneal dystrophy
